Gene set: IL5-mediated signaling events
Species: Homo sapiens
Database: Harmonizome dataset PID Pathways
Link: http://public.ndexbio.org/#/network/e1d816a1-6193-11e5-8ac5-06603eb7f303
Set type: pathway
Association: protein-pathway associations from curated pathways
Measurement: association by literature curation

Genes (14):
GRB2, PTPN11, JAK2, IL5RA, IL5, STAT5B, CSF2RB, SDCBP, CISH, LYN, PIK3CA, STAT5A, PIK3R1, PIM1
